# Medium-chain acyl-coenzyme A dehydrogenase deficiency

Organism: Homo sapiens
Source: Enrichr library Rare Diseases AutoRIF Gene Lists
Set type: genes associated with a disease
Resource: https://amp.pharm.mssm.edu/geneshot/

Genes (47):
KY SLC22A5 SLC6A4 C3 G6PC1 MADD C5 NAV1 GLDC IVD PAH AGA SCN5A GALT NPHS1 PGD TG ACADSB CPT2 CDA SCD MGA BAD ACD GAL
SRSF1 ACADVL HNRNPA2B1 CPE CAST MAK C2 AGL C6 LIF PGC ALDH2 ACADS ACADM CBLC ACADL BTD ACAD10 CYP2C19 PDF MCC TERT
